Compound: rotenone
Species: Homo sapiens
Database: DSigDB
Evidence: PubChem bioassay activity

Targets (17):
- CYP2C19 (cytochrome P450 family 2 subfamily C member 19): Potency 1.0 uM
- AR (androgen receptor): Potency 0.0097 uM; Potency 0.0247 uM; Potency 0.1883 uM; Potency 0.2791 uM
- MTOR (mechanistic target of rapamycin kinase): Potency 0.0465 uM; Potency 0.0585 uM
- PPARD (peroxisome proliferator activated receptor delta): Potency 4.8966 uM
- ESR1 (estrogen receptor 1): Potency 0.0154 uM; ER Potency (uM) 0.0306379 uM; ER Potency (uM) 0.0310433 uM; Potency 0.0391 uM
- NFE2L2 (NFE2 like bZIP transcription factor 2): Potency 0.0077 uM; Ratio Potency (uM) 0.017903 uM; Ratio Potency (uM) 0.0203533 uM; Ratio Potency (uM) 0.0455233 uM
- GLS (glutaminase): Potency 11.2202 uM
- CYP3A4 (cytochrome P450 family 3 subfamily A member 4): Potency 15.8489 uM
- TDP1 (tyrosyl-DNA phosphodiesterase 1): Potency 0.1496 uM; Potency 0.1884 uM; Potency 0.2371 uM
- CBX1 (chromobox 1): Potency 35.4813 uM
- RXRA (retinoid X receptor alpha): Potency 19.9526 uM
- NR1H4 (nuclear receptor subfamily 1 group H member 4): Potency 0.7497 uM
- GMNN (geminin DNA replication inhibitor): Potency 0.7546 uM; Potency 0.92 uM; Potency 1.0659 uM; Potency 1.4125 uM
- CYP19A1 (cytochrome P450 family 19 subfamily A member 1): Potency 14.9601 uM; Potency 34.3762 uM; Potency 34.8312 uM
- CYP1A2 (cytochrome P450 family 1 subfamily A member 2)
- PPARG (peroxisome proliferator activated receptor gamma): Potency 13.3322 uM; Potency 44.6684 uM
- ABCB1 (ATP binding cassette subfamily B member 1)
